SNORD124 (Homo sapiens): relations recorded in curated interaction databases

SNORD124 interacts with RNU4ATAC (IntAct) [PMID 27184079].